Organism: Homo sapiens
Source: ChEA3 tissue library, heart
Content: genes co-expressed with the factor in samples of this tissue

Co-expressed genes (300):
EXOSC1, LIPI, BSND, CFAP20DC, FLG2, TMEM151B, TCF23, ZNG1C, ZNG1F, ZNG1B, ZNG1E, RC3H1, ZNG1A, CD84, TUBD1, KLHL28, ATAD2, DTWD2, SNX29, ARCN1, SLC28A2, LSM5, SLCO1A2, CDON, ARID5A,
RPLP0P2, RSRC2, RASL10B, MORN4, SYT11, SIRT5, TRIM44, PLCE1, WDPCP, RP11-286N22.8, ADSL, ITGA2B, ATG9A, MAU2, POGZ, FLOT2, BTG2, ADCY6, HES7, RAB21, ATXN3, COL16A1, TXLNB, BICC1, CCNL1,
NPM1P14, ATP5MC3, DASS-312M4.10, RP11-688D15.2, RP11-335E8.1, DAMA-236L13.19, RP5-1106H14.1, LIN28AP2, RP11-191H23.1, FRG2FP, RP11-108F14.1, RP11-388E23.4, RP11-617O8.1, RP5-1014O16.1, RP5-937E21.1, COX6CP7, AP000648.6, RP3-468B3.4, BPY2DP, OR2V2, RP11-303G3.10, RP11-109F19.1, XXBAC-BPG16N22.5, DUTP4, RP11-338I24.1,
GXYLT1P2, CSTP2, MAGEB5, OR4D10, OR4K15, POTEB2, PRELID3BP2, RP11-14J7.1, RP3-406C18.1, SERPINE4P, SS18L2P2, SSX8P, TAAR2, VN1R74P, AC013410.2, RP11-408E5.4, OR52E7P, RP11-90P16.1, RP11-306K13.1, MAPKAPK5P1, HSPD1P21, OR7E8P, RP11-737G21.1, AC062016.3, MT4,
RP11-642E20.2, MRGPRX1, MTND1P30, AC012075.1, BNIP3P2, CH17-223I5.1, GS1-388B5.5, LL22NC03-22A12.12, OR4D7P, RP11-101K23.1, RP11-175M2.1, RP11-186O14.7, RP11-485B17.5, SMR3A, RP11-552J9.11, TRBV7-5, RP11-417D4.1, AC005178.1, RP11-397K18.1, RP11-665C14.1, RP11-274E7.1, RP4-551E13.2, RP11-2G1.3, RP11-42L13.3, RP11-419M24.2,
RP11-530I17.2, RP4-813F11.3, SNRPGP16, TAAR4P, CYP3A137P, OR7E97P, RP1-138A5.2, OR10D5P, ST6GALNAC2P1, AC010731.6, RP11-776A13.2, CTD-2335O3.2, AC000362.1, RP4-663N10.3, CTB-10G5.1, RP11-286H14.2, RP11-683L23.6, ZNF646P1, RP11-11L12.2, AC073143.1, RPL32P14, OR5BQ1P, IFNA2, OR6C3, TRBV6-9,
RP11-45D17.1, AC012306.2, KB-1410C5.4, GTF2IP2, MAGEB18, OR10D3, OR7E1P, RP11-513D4.3, OR51A1P, CTD-2160D9.1, TRBJ2-4, RP11-76E17.1, AP000351.4, DPPA2P2, RP4-785J1.1, RP4-801G22.2, OR4F14P, TMF1P1, CTD-2132H18.3, SMC4P1, MTND1P26, OR5G5P, CCDC34P1, EEF1A1P37, RP13-313G19.2,
NUTF2P8, AC011998.4, NAP1L4P2, CYP4F9P, RP11-143E21.1, RP11-22K10.1, RP11-521P1.1, RP11-585K6.2, RP11-688D15.1, RP11-715L17.1, RP13-483F6.2, RPL12P5, AC026185.1, ZYG11AP1, CTD-2533K21.1, OR10AG1, AC006366.3, AK4P5, OR8H2, RP11-416K24.1, RP11-626I20.2, TRAPPC2P7, DEFB112, OR5M4P, RP11-737F10.1,
SSX9P, TXNP3, RP11-46D6.4, AC132479.4, CTD-2008P7.7, RPS3AP52, AC007204.3, APOOP2, OR2J3, MCRIP2P2, MTATP6P4, RP11-216P16.4, RP11-390F10.3, RP11-75A5.1, AGGF1P4, ARAFP3, CXCL1P1, FXYD6P3, GTF2F2P2, LL22NC03-84E4.13, MRPS17P3, PAXBP1P1, PTP4A1P5, RP11-252O18.2, RP11-267M23.7,
RP11-348M3.6, RP11-552J9.6, RP11-583F24.6, RP5-891H21.1, RPL12P50, TMEM167AP1, ZNF736P6Y, AC137527.2, MTND3P19, OR5H1, OR5M8, OR8J1, RP11-247C2.1, RP11-697E23.1, RP11-712C7.2, TRMT112P1, CHMP1AP1, MTATP6P14, RP1-253B10.2, SRSF1P1, AC098592.6, RPL31P53, RP11-282M24.1, RP11-508N22.11, RP11-42I10.3,
AC006160.8, CTC-457E21.7, ELK1P1, FTLP16, MRPL42P3, OR9G1, RP11-213N20.1, RP11-229C3.4, RP11-424E7.5, RP11-507A3.1, RP11-66B24.3, RP11-78E6.1, SLC25A15P2, SIAH1P1, PHB1P14, UGT1A13P, AC011753.6, OR8B2, RP6-14C6.3, NTF6G, RP11-84O12.3, IGLVIV-65, MTCO2P4, RP1-197O17.3, RP11-382F24.1,
SUMO2P4, RP11-1072N2.4, NF1P12, KRTAP13-1, SAPCD2P4, AC023347.2, IGKV2OR22-3, TRBJ2-5, RP11-962G15.2, AB019438.66, ABC12-47043100G14.2, ABC8-43014700C16.1, ABC9-43961700F1.1, ABHD17AP7, AC004386.3, AC005040.3, AC005042.1, AC005176.3, AC005626.3, AC005794.1, AC006070.12, AC006133.3, AC006335.10, AC006445.1, AC006499.9

Transcription factor: LIN28B (lin-28 RNA binding posttranscriptional regulator B)
